Phenotype: Afibrinogenemia
Organism: Homo sapiens
Source: Human Phenotype Ontology gene annotations
Lack of detectable fibrinogen in the blood circulation.
Identifier: HP:0034287
Parent terms: is a Abnormality of circulating fibrinogen

Genes with this phenotype in their diseases (3):
- FGB (fibrinogen beta chain): congenital afibrinogenemia (OMIM:202400, 23/23)
- FGG (fibrinogen gamma chain): congenital afibrinogenemia (OMIM:202400, 23/23)
- FGA (fibrinogen alpha chain): congenital afibrinogenemia (OMIM:202400, 23/23)
